Relations of Homo sapiens SLC25A32 in curated interaction databases, through Pathway Commons

SLC25A32 interacts with AKR1A1 (BioGRID) [PMID 33961781]; CBFB (IntAct/BioGRID) [PMID 26186194, 28514442]; CBR1 (BioGRID) [PMID 33961781]; CCDC25 (IntAct/BioGRID) [PMID 26186194, 28514442, 33961781]; CHMP4A (BioGRID) [PMID 33961781]; CRYAB (BioGRID) [PMID 33961781]; CTH (IntAct/BioGRID) [PMID 26186194, 28514442, 33961781]; DBI (BioGRID) [PMID 26344197]; DENR (IntAct/BioGRID) [PMID 26186194, 28514442]; ELAVL1 (BioGRID) [PMID 19322201]; HNF4A (BIND) [PMID 14988562]; HNRNPU (BioGRID) [PMID 22939629]; IMPDH1 (BioGRID) [PMID 33961781]; IRGQ (IntAct/BioGRID) [PMID 28514442, 33961781]; LASP1 (IntAct/BioGRID) [PMID 26186194, 28514442, 33961781]; NEDD8-MDP1 (BioGRID) [PMID 26186194, 28514442, 33961781]; NIPSNAP3A (BioGRID) [PMID 26186194]; NMRAL1 (BioGRID) [PMID 31796584]; NR2C2 (BioGRID) [PMID 30463901]; PDXP (BioGRID) [PMID 33961781]; PEBP1 (BioGRID) [PMID 26344197]; PICALM (BioGRID) [PMID 26186194]; PLPBP (IntAct/BioGRID) [PMID 26186194, 28514442]; PLS1 (IntAct/BioGRID) [PMID 26186194, 28514442, 33961781]; PMVK (IntAct/BioGRID) [PMID 26186194, 28514442, 33961781].
SLC25A32 interacts with PNPO (IntAct/BioGRID) [PMID 28514442, 33961781]; PYM1 (BioGRID) [PMID 33961781]; RHOJ (BioGRID) [PMID 31871319]; SERPINB13 (BioGRID) [PMID 33961781]; SERPINB2 (BioGRID) [PMID 33961781]; SERPINB3 (BioGRID) [PMID 33961781]; SPAG7 (IntAct/BioGRID) [PMID 28514442]; TCEA1 (IntAct/BioGRID) [PMID 26186194, 28514442]; UBE2T (BioGRID) [PMID 26186194, 33961781].